PD144682
Homo sapiens, Probes & Drugs

Targets (4):
- CREBBP (CREB binding lysine acetyltransferase): biochemical pActivity 6.7
- BRD9 (bromodomain containing 9): biochemical pActivity 6.7
- CECR2 (CECR2 histone acetyl-lysine reader): biochemical pActivity 4.6
- BRD4 (bromodomain containing 4): biochemical pActivity 6.8
